Organism: Homo sapiens
Source: Alliance of Genome Resources disease annotations
Evidence codes: IAGP association of genotype and phenotype

Associated genes (1):
- TRPV4 (transient receptor potential cation channel subfamily V member 4): implicated, IAGP

Disease: spondyloepiphyseal dysplasia Maroteaux type
An osteochondrodysplasia characterized by dysplastic epiphyses, short stature appearing in infancy, short neck, short and stubby hands and feet, platyspondyly, severe brachydactyly, and pelvic abnormalities that has material basis in heterozygous mutation in the TRPV4 gene on chromosome 12q24.11.
Identifier: DOID:0111553
Synonyms: pseudo-Morquio syndrome, type 2; SEDM; SED, Maroteaux type; spondyloepiphyseal dysplasia of Maroteaux
Parent terms: is a autosomal dominant disease; is a spondyloepiphyseal dysplasia
